Organism: Caenorhabditis elegans
Source: WormBase anatomy annotations

Genes expressed here (13):
- pnc-1 (nicotinamidase): WBPaper00035288
- act-5 (Actin): WBPaper00025171 | enriched, WBPaper00061651
- elt-3 (Transcription factor elt-3): WBPaper00003515 | enriched, WBPaper00061651
- F22H10.3 (Spore coat protein): enriched, WBPaper00061340; WBPaper00061651
- grd-1 (Ground-like domain-containing protein): WBPaper00003717
- nac-2 (Sodium-dependent high-affinity dicarboxylate transporter 2): WBPaper00006117
- C33H5.13 (CYSTM domain-containing protein): enriched, WBPaper00061340; WBPaper00061651
- pdf-1 (Pigment dispersing factor homolog pdf-1): WBPaper00035124
- ifa-4 (Intermediate filament protein ifa-4): enriched, WBPaper00061340; WBPaper00061651
- egl-26 (Egg-laying defective protein 26): WBPaper00005103
- ast-1 (Transcription factor ast-1): WBPaper00027206
- pdf-2 (Pigment dispersing factor homolog pdf-2): WBPaper00035124
- ipla-1 (Intracellular phospholipase A1): WBPaper00031898 | enriched, WBPaper00061651

Genes expressed here: enriched, WBPaper00061340 (297):
aars-2, abhd-3.1, ads-1, age-1, agl-1, aip-1, akir-1, aldo-1, ama-1, aph-1, aprt-1, aptf-1, atg-5, B0001.4, B0222.15, B0511.11, bar-1, C01F6.14, C01G10.9, C01H6.4, C04E7.3, C09E9.1, C09G1.4, C13B4.1, C16C4.17,
C17G1.5, C24F3.2, C24H11.5, C25H3.17, C26C6.4, C27D6.1, C30F8.3, C31H5.5, C34F6.10, C43H6.4, C44B7.11, C50D2.2, C50F2.2, C51E3.10, C56C10.9, caap-1, cah-1, cal-4, casy-1, cdc-25.1, cdh-5, cdh-9, ceeh-2, ceh-89, cfim-1,
cfim-2, cmtr-1, cnnm-3, col-118, col-34, coq-4, cpn-4, cth-2, cul-3, cutl-18, cutl-3, cyd-1, cyk-3, cyp-35A2, cysl-1, cyy-1, D2023.4, daf-6, dbd-15, dmd-7, dut-1, eif-3.D, ell-1, end-3, enu-3.2,
epic-1, eva-1, F02C12.3, F08D12.2, F10E9.11, F13D11.4, F18E9.1, F18E9.4, F19B6.1, F21D9.11, F25H9.2, F27D4.7, F28F9.2, F30F8.9, F32A11.1, F32D8.7, F33G12.3, F35G2.1, F36A2.9, F36H9.7, F37F2.2, F38B6.6, F41C3.7, F44B9.8, F44E2.4,
F44E5.5, F46C3.6, F46C5.6, F46E10.2, F46G11.6, F48C1.6, F49E2.2, F49H12.3, F54F12.2, F59F5.7, fbxa-51, fbxb-115, fbxb-77, fis-2, flp-11, frm-4, frm-5.1, gly-20, gon-2, gop-1, gos-28, gpa-15, grl-11, gst-16, gtl-2,
H10D18.1, herc-1, hhat-1, hlh-13, hlh-16, hpo-9, hrpu-1, hsp-16.41, hsp-16.48, hst-3.1, hum-5, ida-1, idpp-12, ins-30, irx-1, jtr-1, K03B4.1, K05B2.4, K07C5.2, K08E4.3, K09F6.13, K10C8.4, K11C4.2, kcc-2, kin-2,
lab-2, lbp-9, lec-2, lev-10, lon-1, lpr-1, lsm-1, M03F4.6, M106.3, M176.5, M7.12, magu-2, mam-5, marc-4, max-1, mcm-4, meic-1, metl-9, mlh-1, mlt-8, mtm-6, mtp-18, ndx-3, nepr-1, nfya-2,
nhr-71, nhr-91, nlp-24, nlp-3, nlp-48, nlp-67, npp-23, nspb-11, nssp-89, nsy-4, ntl-2.2, nurf-1, paqr-3, pas-3, pas-4, pbs-7, pgal-1, polh-1, pqn-51, prmt-7, ptl-1, ptr-10, ptr-11, pycr-4, R03G5.6,
R05D3.9, R107.5, R13H4.2, R186.8, rpc-25, sax-1, scrm-1, sds-22, sdz-24, sec-23, serr-1, set-15, sipa-1, sir-2.2, sir-2.4, slc-17.1, slrp-1, smg-9, smp-1, sng-1, snrp-27, sox-2, spia-1, svop-1, T01C8.2,
T03F1.11, T04F8.9, T05A12.3, T08B2.4, T09B9.5, T10E9.8, T10F2.2, T12C9.7, T19B10.5, T19C3.2, T19D12.6, T20G5.8, T24A6.1, T25B9.3, T28D9.4, taf-7.1, tag-275, tag-322, tfbm-1, timm-23, tsp-10, ttr-3, ufm-1, ula-1, unc-10,
unc-47, unc-79, vha-19, vps-36, vps-50, W06A11.1, W08A12.3, W09G3.1, W09G3.8, wip-1, wrm-1, xpf-1, Y116A8B.1, Y14H12B.1, Y17D7C.6, Y18H1A.2, Y32B12B.4, Y32G9B.1, Y39E4B.5, Y40B10A.9, Y41D4A.6, Y41E3.7, Y43F8B.2, Y48E1C.2, Y49A3A.3,
Y53C12A.3, Y53F4B.27, Y54E2A.4, Y55F3AM.13, Y57A10A.8, Y57A10C.9, Y62E10A.19, Y97E10AR.6, ZC250.2, ZC412.10, zipt-1, ZK1067.3, ZK154.5, ZK154.6, ZK380.5, ZK402.3, ZK512.4, ZK546.5, ZK632.2, ZK816.1, ZK899.1, znf-474

Genes expressed here: enriched, WBPaper00061651 (161):
vps-32.1, fip-3, fos-1, F53A9.6, K08D8.6, galt-1, F53A9.7, T02C5.1, erm-1, gst-22, pcp-4, F46G10.1, C49A9.9, skr-3, pugs-6, fath-1, faah-1, C34D4.4, fbxa-91, F14D2.19, idh-1, lec-1, F53B2.8, F08G2.5, cyn-5,
R10H1.1, asp-8, rcs-1, ifc-2, nrfl-1, dlc-1, itx-1, cpi-1, tsp-2, F37C4.5, T23F2.3, fbxa-14, C07E3.3, nex-3, F22F4.9, F07C3.9, C49A9.5, F56C3.8, Y46H3A.4, lron-7, M02H5.8, hsp-25, unc-94, ZK836.3, F35E12.10,
Y75B12B.3, nspb-1, txt-9, vgln-1, F01G10.6, hsp-3, seu-1, W04B5.3, ifb-1, gpa-17, F35E12.6, inx-20, lec-8, tat-5, lec-11, act-1, B0205.13, did-2, lbp-6, F56B6.6, clc-20, aex-5, F54D1.6, tsp-1, gst-7,
Y37D8A.16, tank-1, asp-4, Y39B6A.5, Y119D3B.21, C15H9.11, hic-1, F14B8.5, rmd-2, vps-20, vps-24, clc-1, fbxa-29, fbxa-105, F09C8.1, ZK1055.7, tap-1, elo-1, ZC239.4, C04C3.9, Y69H2.3, F39E9.1, lec-4, yop-1, valv-1,
C45G9.6, ZK795.6, lec-3, dpy-11, obr-1, F14B8.6, F08B12.4, ZC53.22, Y51H4A.8, mlc-7, T07D3.4, gst-20, ral-1, slc-30A9, nspb-5, cpr-3, C02D5.4, ttr-23, cld-9, C35B1.5, F23H12.3, dve-1, K08D8.12, rab-11.1, lec-6,
abt-4, C08F11.13, H20E11.1, cal-5, fkb-1, ZC250.4, lec-9, act-2, F13B6.3, F23A7.8, vab-10, clec-233, C16B8.3, cyp-33C8, cdf-1, fbxa-77, F10A3.17, C54F6.20, F13B6.2, C50B8.5, F33D11.16, lec-12, Y55F3AM.11, vamp-8, C32F10.4,
K08F8.7, F53A9.8, dhs-22, lec-10, mlc-4, C50B8.4, T04B8.5, C49A9.6, paic-1, T25D10.1, C25E10.8

Structure: rect_VL
Rectal epithelial cells, adjacent to intestino-rectal valve, have microvilli
Identifier: WBbt:0004787
Parent terms: is a rectal gland cell
